Cell type: Glial cell, Stomach
Species: Mus musculus
Database: CellMarker 2.0
Cell Ontology: CL:0000125
Papers: Single cell and genetic analyses reveal conserved populations and signaling mechanisms of gastrointestinal stromal niches. Nature communications 2020 (PMID 31953387)
Tissue: Stomach
Condition: normal

Marker genes (2):
- Gfap (glial fibrillary acidic protein): experiment (PMID 31953387)
- s100β: experiment (PMID 31953387)
